Gene list: PMC8455365-mmc2.xlsx-Comparison-B1 UP
Species: Homo sapiens
Database: Enrichr library Rummagene signatures
Study: PMC8455365
Set type: gene sets mined from supplementary tables of open-access papers
Resource: https://rummagene.com/

Labelled up (80):
- ANKRD13B (ankyrin repeat domain 13B)
- ANXA10 (annexin A10)
- B4GALNT4 (beta-1,4-N-acetyl-galactosaminyltransferase 4)
- BST2 (bone marrow stromal cell antigen 2)
- CARD11 (caspase recruitment domain family member 11)
- CCDC170 (coiled-coil domain containing 170)
- CCL5 (C-C motif chemokine ligand 5)
- CDNF (cerebral dopamine neurotrophic factor)
- CEACAM1 (CEA cell adhesion molecule 1)
- CEACAM5 (CEA cell adhesion molecule 5)
- CEACAM6 (CEA cell adhesion molecule 6)
- CEACAM7 (CEA cell adhesion molecule 7)
- CTTNBP2 (cortactin binding protein 2)
- CXCL5 (C-X-C motif chemokine ligand 5)
- CXCL6 (C-X-C motif chemokine ligand 6)
- CYP1A1 (cytochrome P450 family 1 subfamily A member 1)
- CYP2C18 (cytochrome P450 family 2 subfamily C member 18)
- CYP2C19 (cytochrome P450 family 2 subfamily C member 19)
- CYP2C9 (cytochrome P450 family 2 subfamily C member 9)
- DMBT1 (deleted in malignant brain tumors 1)
- DNAJC15 (DnaJ heat shock protein family (Hsp40) member C15)
- ENPP7 (ectonucleotide pyrophosphatase/phosphodiesterase 7)
- FAIM (Fas apoptotic inhibitory molecule)
- FFAR4 (free fatty acid receptor 4)
- FGL2 (fibrinogen like 2)
- FOLH1 (folate hydrolase 1)
- FOLH1B (folate hydrolase 1B (pseudogene))
- GAD1 (glutamate decarboxylase 1)
- GBP1 (guanylate binding protein 1)
- GBP2 (guanylate binding protein 2)
- GBP3 (guanylate binding protein 3)
- H2AC7 (H2A clustered histone 7)
- H2BC5 (H2B clustered histone 5)
- HLA-DRB1 (major histocompatibility complex, class II, DR beta 1)
- HLA-DRB3 (major histocompatibility complex, class II, DR beta 3)
- HLA-DRB4 (major histocompatibility complex, class II, DR beta 4)
- HLA-DRB5 (major histocompatibility complex, class II, DR beta 5)
- IGF2BP3 (insulin like growth factor 2 mRNA binding protein 3)
- IL33 (interleukin 33)
- IL7 (interleukin 7)
- KCNAB3 (potassium voltage-gated channel subfamily A regulatory beta subunit 3)
- KLK7 (kallikrein related peptidase 7)
- MAP9 (microtubule associated protein 9)
- MUC1 (mucin 1, cell surface associated)
- MVB12B (multivesicular body subunit 12B)
- NCF4 (neutrophil cytosolic factor 4)
- NIBAN1 (niban apoptosis regulator 1)
- ONECUT2 (one cut homeobox 2)
- OTOP3 (otopetrin 3)
- PALM2AKAP2 (PALM2 and AKAP2 fusion)
- PBX2 (PBX homeobox 2)
- PCDH7 (protocadherin 7)
- PDE10A (phosphodiesterase 10A)
- PIPOX (pipecolic acid and sarcosine oxidase)
- PSG1 (pregnancy specific beta-1-glycoprotein 1)
- PSG3 (pregnancy specific beta-1-glycoprotein 3)
- PSG4 (pregnancy specific beta-1-glycoprotein 4)
- PSG6 (pregnancy specific beta-1-glycoprotein 6)
- PSG7 (pregnancy specific beta-1-glycoprotein 7)
- PSG8 (pregnancy specific beta-1-glycoprotein 8)
- PSG9 (pregnancy specific beta-1-glycoprotein 9)
- PTPN13 (protein tyrosine phosphatase non-receptor type 13)
- RARRES1 (retinoic acid receptor responder 1)
- SAMD9L (sterile alpha motif domain containing 9 like)
- SLC7A6 (solute carrier family 7 member 6)
- SLC9B2 (solute carrier family 9 member B2)
- SLFN12 (schlafen family member 12)
- SLFN12L (schlafen family member 12 like)
- SLFN5 (schlafen family member 5)
- TCTA (T cell leukemia translocation altered)
- UGT1A1 (UDP glucuronosyltransferase family 1 member A1)
- UGT1A10 (UDP glucuronosyltransferase family 1 member A10)
- UGT1A7 (UDP glucuronosyltransferase family 1 member A7)
- UGT1A8 (UDP glucuronosyltransferase family 1 member A8)
- UGT1A9 (UDP glucuronosyltransferase family 1 member A9)
- UQCRH (ubiquinol-cytochrome c reductase hinge protein)
- UQCRHL (ubiquinol-cytochrome c reductase hinge protein like)
- VSIR (V-set immunoregulatory receptor)
- VSNL1 (visinin like 1)
- ZNF169 (zinc finger protein 169)
